Transcription factor: Bmp6 (bone morphogenetic protein 6)
Species: Mus musculus
Database: TransmiR v3, literature

Activated microRNAs (1):
- mmu-mir-122: Hepa1−6, Luciferase reporter assay; PMID 37566034
